Organism: Homo sapiens
Source: miEAA, miRTarBase mature

microRNAs (13):
hsa-miR-100-5p hsa-miR-128-3p hsa-miR-4252 hsa-miR-4293 hsa-miR-4502 hsa-miR-4793-3p hsa-miR-508-5p hsa-miR-6512-3p hsa-miR-6720-5p hsa-miR-6849-3p hsa-miR-766-3p hsa-miR-769-3p hsa-miR-7703

microRNA set: NDUFC2
